GO term: purine nucleotide salvage
Species: Gallus gallus
Database: Gene Ontology annotations
Description: Any process which produces a purine nucleotide from derivatives of it, without de novo synthesis.
Identifier: GO:0032261
Parent terms: is a purine nucleotide biosynthetic process; is a purine-containing compound salvage; is a nucleotide salvage
Child terms with annotated genes: NAD+ biosynthetic process via the salvage pathway (6); purine ribonucleotide salvage (11)
Aspect: biological process
Evidence codes: IEA electronic annotation

Genes annotated directly (2):
- ADA (adenosine deaminase): involved in, IEA
- ADK (adenosine kinase): involved in, IEA

Further genes annotated to more specific terms (15):
- ADSL (adenylosuccinate lyase)
- ADSS1 (adenylosuccinate synthase 1)
- AMPD1 (adenosine monophosphate deaminase 1)
- AMPD2 (adenosine monophosphate deaminase 2)
- AMPD3 (adenosine monophosphate deaminase 3)
- APRT (adenine phosphoribosyltransferase)
- APRTL (adenine phosphoribosyltransferase like)
- HPRT1 (hypoxanthine phosphoribosyltransferase 1)
- LOC769866 (hypoxanthine-guanine phosphoribosyltransferase-like)
- NAMPTP1 (nicotinamide phosphoribosyltransferase pseudogene 1)
- NAPRT (nicotinate phosphoribosyltransferase)
- NMNAT2 (nicotinamide nucleotide adenylyltransferase 2)
- NMNAT3 (nicotinamide nucleotide adenylyltransferase 3)
- NMRK2 (nicotinamide riboside kinase 2)
- PNP (purine nucleoside phosphorylase)
